TRAK2
Homo sapiens, miEAA, NPInter mature

microRNAs (40):
hsa-miR-1202, hsa-miR-1236-3p, hsa-miR-125b-2-3p, hsa-miR-148a-3p, hsa-miR-148b-3p, hsa-miR-152-3p, hsa-miR-193b-3p, hsa-miR-196a-3p, hsa-miR-196b-3p, hsa-miR-200a-3p, hsa-miR-205-3p, hsa-miR-22-3p, hsa-miR-223-3p, hsa-miR-25-3p, hsa-miR-3157-5p, hsa-miR-32-3p, hsa-miR-34b-3p, hsa-miR-363-3p, hsa-miR-367-3p, hsa-miR-4325, hsa-miR-448, hsa-miR-449c-3p, hsa-miR-454-3p, hsa-miR-455-3p, hsa-miR-490-3p,
hsa-miR-505-3p, hsa-miR-513c-5p, hsa-miR-514b-3p, hsa-miR-543, hsa-miR-548a-3p, hsa-miR-548e-3p, hsa-miR-548f-3p, hsa-miR-561-3p, hsa-miR-568, hsa-miR-643, hsa-miR-663a, hsa-miR-877-3p, hsa-miR-92a-1-5p, hsa-miR-92b-3p, hsa-miR-93-3p
